ruffle membrane
Danio rerio, Gene Ontology annotations

The portion of the plasma membrane surrounding a ruffle.

Identifier: GO:0032587
Parent terms: is a cell projection membrane; is a leading edge membrane; part of ruffle
Aspect: cellular component
Evidence codes: IBA biological aspect of ancestor; IEA electronic annotation; ISS sequence or structural similarity

Genes annotated directly (3):
- clasp2 (cytoplasmic linker associated protein 2): located in, ISS; IEA
- psda (pleckstrin and Sec7 domain containing a): is active in, IBA | located in, IEA
- aif1l (allograft inflammatory factor 1 like): colocalizes with, IBA | located in, IEA

Genes annotated directly: located in, IEA (15):
- myo6a (myosin VIa)
- pacsin2 (protein kinase C and casein kinase substrate in neurons 2)
- mtmr9 (myotubularin related protein 9)
- myo6b (myosin VIb)
- them4 (thioesterase superfamily member 4)
- psd3l (pleckstrin and Sec7 domain containing 3, like)
- myo1ca (myosin Ic, paralog a)
- psd2 (pleckstrin and Sec7 domain containing 2)
- coro1ca (coronin 1Ca)
- myo1ha (myosin IHa)
- itgb1a (integrin subunit beta 1a)
- myo1cb (myosin Ic, paralog b)
- pacsin1a (protein kinase C and casein kinase substrate in neurons 1a)
- lcp1 (lymphocyte cytosolic protein 1 (L-plastin))
- pacsin1b (protein kinase C and casein kinase substrate in neurons 1b)

Genes annotated directly: is active in, IBA (6):
eps8l3a, plekho1a, eps8l1b, sh3yl1, plekho1b, eps8l3b
